SRPK2 (SRSF protein kinase 2)
Homo sapiens, KEA3, The Kinase Library library

Content: substrates predicted from peptide-array kinase motifs

Predicted substrates (663):
AATF ABL2 ABLIM1 ABR ACIN1 ACSS2 ADAM12 ADD3 ADRB1 AEBP2 AFF4 AGAP3 AHNAK AKAP12 AKAP13 AKAP17A AKNA AMPH ANK2 ANKLE1 ANKRD12 ANKRD17 ANKRD33B ANKRD6 APC
ARGLU1 ARHGAP21 ARHGAP22 ARHGAP23 ARHGAP35 ARHGAP45 ARHGEF11 ARHGEF37 ARID1A ASCL2 ASH1L ATN1 ATP2B1 ATXN2 ATXN7 ATXN7L2 AUTS2 BAG3 BAHD1 BAIAP2L2 BAZ1A BAZ1B BCL3 BCL7C BCLAF1
BCLAF3 BCORL1 BCR BDP1 BICRA BOD1L1 BOP1 BSN BTBD10 BTBD7 BTK BUD13 CACHD1 CACNG2 CAMK4 CAMSAP1 CAMSAP2 CAMSAP3 CARHSP1 CARMIL2 CASC3 CASKIN1 CASKIN2 CASS4 CCDC167
CCDC6 CCDC85A CCDC88A CCNO CD244 CDC25B CDC42BPG CDC42SE1 CDC73 CDCA5 CDK11A CDK11B CDK12 CDK13 CDK5RAP2 CDT1 CENPA CENPI CEP131 CEP135 CEP164 CEP170 CEP350 CEP68 CGAS
CGNL1 CHAF1B CHAMP1 CHERP CHKB CHMP4C CHMP7 CHRM1 CIRSR CIT CLASP1 CLASP2 CLIC6 CLINT1 CLK3 CMIP CNOT12 COIL COL17A1 CPAP CRACD CRACDL CREB3L2 CREBBP CREBZF
CROCC CRTC1 CSTPP1 CT83 CTNND1 CUL9 CWC22 CXCL16 CYS1 DAB1 DACT3 DCLK1 DCLK2 DCP1B DCX DDIT4 DDX23 DEF6 DENND4C DERPC DGKQ DGKZ DIDO1 DLC1 DLG4
DLGAP4 DMTN DNAAF2 DNAJB2 DNM3 DOCK6 DOK7 DONSON DROSHA DSP DST DUSP9 EFCAB7 EFNB2 EHBP1L1 EI24 EIF4ENIF1 ELL EMD ENOX1 ENOX2 EOMES EP300 EPB41L4A EPB41L4B
EPS8L1 EPS8L3 ERMP1 EXO1 EXOC3L2 EZHIP FAAP100 FAM111A FAM117B FAM47A FANCE FAT4 FBRS FBRSL1 FBXO41 FBXO42 FHIP1B FHL1 FIP1L1 FKBP15 FLCN FLII FLNA FOXK2 FOXO1
FRMD4B FRY GAS2L1 GATA3 GATA4 GEM GFAP GIGYF1 GIGYF2 GJA1 GLCCI1 GLYR1 GMIP GON4L GPALPP1 GPBP1 GPBP1L1 GPRIN1 GPSM1 GRAMD1B GRIN1 GRK2 GRK3 GRM5 GSE1
GSS GTF3C2 GTPBP4 GZF1 H1-4 H2BC3 HAUS8 HDAC5 HERC2 HEXD HEXIM1 HEXIM2 HIF1A HIVEP2 HIVEP3 HNRNPK HNRNPU HNRNPUL1 HNRNPUL2 HOXD9 HPS3 HR HRH1 HSF1 HUWE1
ICE1 IFNAR2 ILDR1 INA INO80C INO80E INPP5J IP6K1 IQCC IRF2BP1 IRF2BP2 IRF2BPL IRS2 IRS4 ITGB4 ITPKB ITPRID2 KANK1 KANK2 KANK3 KAT5 KATNA1 KATNIP KBTBD11 KCNAB2
KCNH2 KDF1 KHNYN KIF1B KIF1C KIF26B KIF3A KIFC2 KLHDC7B KMT2A KMT2B KMT2E KPNA1 LATS1 LBR LCP2 LIMK2 LMNA LMO7 LNPK LSR LYSMD3 MACF1 MAFA MAGI3
MAP1A MAP1S MAP2 MAP2K1 MAP3K1 MAP3K11 MAP7 MAP7D1 MAST1 MAST3 MAST4 MATR3 MCRIP2 MED12 MED9 MEF2D METTL14 MFSD6 MIA3 MICAL3 MICALL2 MIDEAS MIER1 MISP3 MKI67
MLLT6 MLPH MLXIPL MMP14 MNX1 MPLKIP MPRIP MSANTD2 MTCL1 MTCL2 MTUS1 MTX1 MVD MYO1E MYO1F MYPN MZT2A MZT2B NAPRT NBEA NCBP3 NCK2 NCKAP5L NCOA5 NCOR2
NEDD9 NFATC1 NFATC4 NFRKB NHS NHSL1 NIPBL NKAP NKD1 NKX2-5 NLGN2 NOL6 NOLC1 NOM1 NOP2 NOP56 NR1D1 NR2E3 NRSN2 NSMCE4A NUP107 OAS3 OBSCN OIP5 P3H3
PABIR1 PAGE2 PAK4 PALLD PAN3 PARD3B PBRM1 PCF11 PCNT PCNX3 PCYT1A PDE3B PDLIM2 PDZD2 PEG10 PELI1 PGR PHC3 PHF3 PHF6 PHKA1 PHKA2 PHLDB1 PHLDB2 PHLPP1
PHRF1 PIK3AP1 PITPNM2 PJA1 PKMYT1 PKN3 PLEKHA4 PLEKHA5 PLEKHA6 PLEKHG2 PLEKHG5 PLEKHN1 PLK4 PLXNB1 PNISR POLQ PPARGC1A PPHLN1 PPIG PPIL4 PPIP5K2 PPL PPM1H PPM1J PPME1
PPP1R13L PPP1R18 PPP1R1A PPP1R35 PPP1R9B PPP2R3A PPP2R5D PRAG1 PRDM1 PRDM2 PREX1 PRM1 PRM2 PROB1 PROSER2 PRP4K PRPF38B PRPF40A PRRC2A PRRC2C PRRT3 PTDSS2 PTPN1 PTPN5 PTPRF
PYGO2 RARA RARG RASAL2 RASAL3 RASIP1 RASSF1 RBAK RBBP6 RBL2 RBM12 RBM12B RBM14 RBM15 RBM15B RBM23 RBM27 RBM39 RBM4 RBM8A RBMXL1 RELL2 REM2 RERE REV3L
REXO1 RFC1 RFTN1 RGS14 RGS3 RICTOR RILPL2 RIMBP2 RIMS2 RIN2 RIPK1 RLF RLIM RNF168 RNF5 RNPS1 ROBO3 RPGR RPL13 RPS19 RPS6 RPS6KA4 RTKN SAAL1 SACK1B
SACK1H SARM1 SCAF1 SCAF11 SCARF2 SCG3 SCNN1A SCRIB SCX SELENON SETD1A SETD2 SETDB2 SGIP1 SH2B2 SH2B3 SH2D4A SHANK1 SHANK2 SHANK3 SHROOM2 SIK1 SIPA1L3 SIRT6 SLAIN2
SLBP SLC12A7 SLC35E1 SLC38A12 SLC39A7 SLC4A1 SLX4 SMARCC1 SMARCC2 SMTN SNIP1 SNPH SNX11 SOBP SON SOWAHB SOX9 SP110 SPECC1 SPEG SPEN SPINDOC SPTBN1 SRC SRRM1
SRRM2 SRSF1 SRSF10 SRSF11 SRSF2 SRSF3 SRSF4 SRSF6 SRSF7 SRSF9 SSRP1 STYXL2 SUPT16H SVIL SYDE1 SYN1 SYNM SYNPO SYNPO2 SYNPO2L TACC2 TAF4 TASOR TBC1D2 TBC1D2B
TBKBP1 TBX2 TBX21 TCF20 TENT2 TERT TEX2 TFAP2A THOC2 THRAP3 TJP1 TJP2 TJP3 TMEM131 TNFRSF1A TNNI3 TNRC18 TNRC6A TNS1 TPR TRA2A TRA2B TRIM2 TRIM3 TRIM33
TRIM37 TRIOBP TRPC6 TSC2 TSC22D4 TTN UBAC1 UBR4 UBR5 UHRF1 ULK1 USB1 USP2 USP20 USP31 USP35 USP36 VCPIP1 VTN WAC WDR4 WDR62 WIPF1 WIPF2 WIZ
WNK4 WRNIP1 XAF1 XIAP YLPM1 YTHDC1 ZBTB34 ZBTB37 ZC3H12A ZC3H13 ZC3H18 ZC3HAV1 ZCCHC17 ZDHHC5 ZDHHC8 ZEB2 ZFC3H1 ZFHX3 ZFP36 ZFP91 ZFPM1 ZFYVE26 ZNF106 ZNF318 ZNF331
ZNF354A ZNF408 ZNF532 ZNF574 ZNF638 ZNF646 ZNF687 ZNF777 ZNF853 ZRANB1 ZRSR2 ZSCAN29 ZZZ3
